Organism: Homo sapiens
Source: Enrichr library Rummagene kinases
Set type: gene sets mined from supplementary tables of open-access papers
Resource: https://rummagene.com/

Genes (19):
AFM, AFP, ALB, ANKRD17, AREG, BTC, CXCL1, CXCL2, CXCL3, CXCL5, CXCL6, EPGN, EREG, MTHFD2L, PARM1, PF4, PF4V1, PPBP, RASSF6

Gene set: PMC5189935-pmed.1002201.s013.xlsx-HR HER2- Amplification-4Q13 3 ERBB2
Study: PMC5189935
